# SEC61B

Organism: Homo sapiens
Source: miEAA, miRTarBase mature

microRNAs (2):
- hsa-miR-133a-3p
- hsa-miR-324-5p
